Gene set: PMC9528698-NIHMS1835045-supplement-Supp Table 27 6.Xlsx-Control TTN-Gene TTN
Species: Homo sapiens
Database: Enrichr library Rummagene kinases
Study: PMC9528698
Set type: gene sets mined from supplementary tables of open-access papers
Resource: https://rummagene.com/

Genes (122):
CRIP2, SNTG2, PALM2AKAP2, TFPI, PROCR, SLC16A12, BGN, IFITM3, DHRS7, COXFA4L2, ACTG2, ADH1A, NCAM2, DOCK10, PEX16, RASL11B, ASAH1, RPLP0P6, TUBA4A, KNG1, BLOC1S4, ADH1B, LMNA, SNCG, SNAI2,
FHL2, RPL18, ANK1, ADH1C, RPS27, TMSB10, ABCC9, GLIS3, NLGN1, SMYD1, SRPX, PDE10A, RPLP1, AGT, ENO1, PDE7B, COL8A1, ACTG1, APOE, ADAMTS12, CAVIN3, TPPP3, MAP3K8, PTMA, CNTN6,
PPIB, S100A6, NUTF2, SYNM, TNC, FLNB, ATP1B1, PI15, APOD, PSAP, MUS81, IGFBP5, MKRN3, COL6A2, LAMA4, KCNJ6, RPS14, C1S, ADAMTS9, NT5C, CFD, EPOR, STEAP4, NALF1, RBFOX1,
NGF, TAGLN, S100A11, SELENOM, RPL3, TUBA1B, FABP5, COL6A3, IL18R1, RACK1, CD38, FN1, MYOF, IFITM2, MGP, PLA2G2A, RPS18, TNFRSF12A, COL5A3, PNRC1, PPP1R14A, RPS2, MICALL2, KCNJ8, TIMP1,
FABP5P3, CD63, RPLP0, BMX, COL4A1, TNFRSF19, MYH6, PTP4A3, ADAMTS4, MRGPRF, BICDL1, GGT5, RPLP2, PRUNE2, SLC2A4, RPL13A, COL1A2, GPAT2, ACTB, RPL15, VSIR, NOCT
